Gene list: PMC4196925-pone.0109760.s005.xlsx-Supp Table 1 Genes In Immune mo-STAT3 Mod STAT3
Species: Homo sapiens
Database: Enrichr library Rummagene transcription factors
Study: PMC4196925
Set type: gene sets mined from supplementary tables of open-access papers
Resource: https://rummagene.com/

Genes (95):
- ACAP2 (ArfGAP with coiled-coil, ankyrin repeat and PH domains 2)
- ACTN1 (actinin alpha 1)
- ALPK1 (alpha kinase 1)
- AQP9 (aquaporin 9)
- ARHGAP26 (Rho GTPase activating protein 26)
- ARHGAP27 (Rho GTPase activating protein 27)
- CASC3 (CASC3 exon junction complex subunit)
- CFLAR (CASP8 and FADD like apoptosis regulator)
- COP1 (COP1 E3 ubiquitin ligase)
- CREB5 (cAMP responsive element binding protein 5)
- CRK (CRK proto-oncogene, adaptor protein)
- CSF2RB (colony stimulating factor 2 receptor subunit beta)
- CTBS (chitobiase)
- CXCR2 (C-X-C motif chemokine receptor 2)
- CYRIB (CYFIP related Rac1 interactor B)
- DENND3 (DENN domain containing 3)
- DENND5A (DENN domain containing 5A)
- DOCK5 (dedicator of cytokinesis 5)
- EGLN1 (egl-9 family hypoxia inducible factor 1)
- FAM53C (family with sequence similarity 53 member C)
- FBXL5 (F-box and leucine rich repeat protein 5)
- FMNL1 (formin like 1)
- FNIP1 (folliculin interacting protein 1)
- GLT1D1 (glycosyltransferase 1 domain containing 1)
- GMIP (GEM interacting protein)
- HSDL2 (hydroxysteroid dehydrogenase like 2)
- ITM2B (integral membrane protein 2B)
- KCNJ15 (potassium inwardly rectifying channel subfamily J member 15)
- LAMP2 (lysosome associated membrane protein 2)
- LRP10 (LDL receptor related protein 10)
- LRRC4 (leucine rich repeat containing 4)
- LRRK2 (leucine rich repeat kinase 2)
- LYN (LYN proto-oncogene, Src family tyrosine kinase)
- MAP2K4 (mitogen-activated protein kinase kinase 4)
- MARK2 (microtubule affinity regulating kinase 2)
- MEFV (MEFV innate immunity regulator, pyrin)
- MSL1 (MSL complex subunit 1)
- MTMR3 (myotubularin related protein 3)
- MXD1 (MAX dimerization protein 1)
- NABP1 (nucleic acid binding protein 1)
- NAMPT (nicotinamide phosphoribosyltransferase)
- NBR1 (NBR1 autophagy cargo receptor)
- NPEPPS (aminopeptidase puromycin sensitive)
- NRDC (nardilysin convertase)
- NUMB (NUMB endocytic adaptor protein)
- OSBPL2 (oxysterol binding protein like 2)
- PACSIN2 (protein kinase C and casein kinase substrate in neurons 2)
- PAK2 (p21 (RAC1) activated kinase 2)
- PHF20L1 (PHD finger protein 20 like 1)
- PICALM (phosphatidylinositol binding clathrin assembly protein)
- PIP4P2 (phosphatidylinositol-4,5-bisphosphate 4-phosphatase 2)
- PJA2 (praja ring finger ubiquitin ligase 2)
- PLXNC1 (plexin C1)
- PPP1R18 (protein phosphatase 1 regulatory subunit 18)
- PPP1R3B (protein phosphatase 1 regulatory subunit 3B)
- PREX1 (phosphatidylinositol-3,4,5-trisphosphate dependent Rac exchange factor 1)
- PRKAR1A (protein kinase cAMP-dependent type I regulatory subunit alpha)
- PTEN (phosphatase and tensin homolog)
- PTPRC (protein tyrosine phosphatase receptor type C)
- RAB21 (RAB21, member RAS oncogene family)
- RALB (RAS like proto-oncogene B)
- RASSF3 (Ras association domain family member 3)
- RNF149 (ring finger protein 149)
- RNF24 (ring finger protein 24)
- SDCBP (syndecan binding protein)
- SLC25A44 (solute carrier family 25 member 44)
- SLC6A6 (solute carrier family 6 member 6)
- SP1 (Sp1 transcription factor)
- SSH2 (slingshot protein phosphatase 2)
- ST3GAL2 (ST3 beta-galactoside alpha-2,3-sialyltransferase 2)
- ST8SIA4 (ST8 alpha-N-acetyl-neuraminide alpha-2,8-sialyltransferase 4)
- STAG2 (STAG2 cohesin complex component)
- STAT3 (signal transducer and activator of transcription 3)
- STX3 (syntaxin 3)
- STXBP3 (syntaxin binding protein 3)
- SVIL (supervillin)
- TECPR2 (tectonin beta-propeller repeat containing 2)
- TET2 (tet methylcytosine dioxygenase 2)
- TLR1 (toll like receptor 1)
- TLR6 (toll like receptor 6)
- TMEM154 (transmembrane protein 154)
- TMEM43 (transmembrane protein 43)
- TNFRSF10A (TNF receptor superfamily member 10a)
- TNFRSF10B (TNF receptor superfamily member 10b)
- TNFRSF10C (TNF receptor superfamily member 10c)
- TNFRSF10D (TNF receptor superfamily member 10d)
- TOX4 (TOX high mobility group box family member 4)
- UBXN2B (UBX domain protein 2B)
- USP32 (ubiquitin specific peptidase 32)
- USP6 (ubiquitin specific peptidase 6)
- WIPF2 (WAS/WASL interacting protein family member 2)
- XPO6 (exportin 6)
- ZBTB34 (zinc finger and BTB domain containing 34)
- ZFYVE16 (zinc finger FYVE-type containing 16)
- ZNF267 (zinc finger protein 267)
